Organism: Homo sapiens
Source: Harmonizome dataset CCLE Cell Line Gene Mutation Profiles
Set type: cell line
Association: gene-cell line associations by mutation of gene in cell line
Measurement: gene mutation by hybrid capture sequencing

Genes (115):
FBN2, UBE3B, DNAH8, RABEP1, FLT1, TP63, KAT6B, SOX10, ADCK1, ADGRG4, IRS1, MYLK, RASGRF1, ZNF217, TLK1, AAK1, NPM1, AKAP12, NCAM1, DOCK3, MYCN, WRN, HIF1A, AURKA, ZNF521,
GUCY2C, CD160, CHRNA5, NR3C1, SMURF2, KDM5A, RPS6KA5, ALPK1, ZNF608, MAP3K14, STK31, CLTCL1, ALPK2, HNF1A, CDK17, GLI1, PRKG1, RBL1, PIK3R4, TTN, PGR, PRKCA, STRADA, TEC, PDCD11,
LATS2, HMGA2, EPHA6, CASP8, NR1H2, ROBO2, KSR2, ASTN1, TRIP11, CTNNB1, PDE4DIP, KLK7, ETV1, FLNB, RASGRF2, TTBK1, NPRL2, ADAM28, FGFR3, PLPP5, ARID1A, ASPH, PPP3CA, TYRO3, NLRP1,
EPHB6, MAP2K6, WNK4, EDN1, GRIA3, TFR2, TP53, MAML3, MAP2K1, MAP3K1, EPHA8, RPGRIP1, TRIP13, CEP43, PRKDC, PAX3, ARHGDIB, STK25, NCOA3, TFDP1, CARS1, CSF1R, AURKC, TRIM37, FN1,
RECQL4, RPS6KL1, VEGFC, ESR2, PIK3R1, SLCO4A1, ILK, HSP90AB1, FANCA, NEK3, TGS1, DAPK1, TOP2B, CREB3L2, NCKIPSD

Set: SNU423
